microRNA set: Cellular responses to external stimuli
Species: Homo sapiens
Database: miEAA, miRPathDB Reactome mature

microRNAs (162):
hsa-let-7a-5p, hsa-let-7b-5p, hsa-let-7c-5p, hsa-miR-1-5p, hsa-miR-100-5p, hsa-miR-101-3p, hsa-miR-106a-5p, hsa-miR-106b-5p, hsa-miR-107, hsa-miR-1180-3p, hsa-miR-125b-1-3p, hsa-miR-125b-5p, hsa-miR-1276, hsa-miR-1287-5p, hsa-miR-1293, hsa-miR-1298-5p, hsa-miR-1306-3p, hsa-miR-130a-3p, hsa-miR-130b-3p, hsa-miR-133a-5p, hsa-miR-133b, hsa-miR-138-5p, hsa-miR-144-5p, hsa-miR-145-5p, hsa-miR-146a-3p,
hsa-miR-148a-3p, hsa-miR-149-5p, hsa-miR-152-3p, hsa-miR-155-5p, hsa-miR-15a-5p, hsa-miR-15b-5p, hsa-miR-16-5p, hsa-miR-17-3p, hsa-miR-17-5p, hsa-miR-181a-5p, hsa-miR-181b-5p, hsa-miR-182-5p, hsa-miR-185-5p, hsa-miR-186-5p, hsa-miR-18a-3p, hsa-miR-193b-3p, hsa-miR-194-5p, hsa-miR-195-5p, hsa-miR-196b-5p, hsa-miR-199a-5p, hsa-miR-200a-3p, hsa-miR-200b-3p, hsa-miR-200c-3p, hsa-miR-200c-5p, hsa-miR-203a-3p,
hsa-miR-203a-5p, hsa-miR-205-5p, hsa-miR-208a-3p, hsa-miR-208b-3p, hsa-miR-20a-5p, hsa-miR-20b-5p, hsa-miR-212-3p, hsa-miR-216b-5p, hsa-miR-218-5p, hsa-miR-22-3p, hsa-miR-221-3p, hsa-miR-223-3p, hsa-miR-23b-3p, hsa-miR-24-3p, hsa-miR-26a-5p, hsa-miR-296-3p, hsa-miR-299-5p, hsa-miR-29a-3p, hsa-miR-29b-3p, hsa-miR-29c-3p, hsa-miR-301a-3p, hsa-miR-301b-3p, hsa-miR-30a-5p, hsa-miR-30c-5p, hsa-miR-30e-5p,
hsa-miR-31-5p, hsa-miR-3148, hsa-miR-3152-3p, hsa-miR-3161, hsa-miR-320c, hsa-miR-324-5p, hsa-miR-328-3p, hsa-miR-330-3p, hsa-miR-331-3p, hsa-miR-34a-5p, hsa-miR-34c-5p, hsa-miR-361-5p, hsa-miR-363-5p, hsa-miR-3654, hsa-miR-3666, hsa-miR-3668, hsa-miR-3678-3p, hsa-miR-374b-5p, hsa-miR-378a-3p, hsa-miR-3935, hsa-miR-3940-5p, hsa-miR-423-3p, hsa-miR-423-5p, hsa-miR-424-5p, hsa-miR-4260,
hsa-miR-4272, hsa-miR-4274, hsa-miR-429, hsa-miR-4295, hsa-miR-4312, hsa-miR-4482-3p, hsa-miR-4483, hsa-miR-449a, hsa-miR-449b-5p, hsa-miR-4507, hsa-miR-450a-2-3p, hsa-miR-451a, hsa-miR-454-3p, hsa-miR-4643, hsa-miR-4724-5p, hsa-miR-4766-5p, hsa-miR-484, hsa-miR-494-3p, hsa-miR-497-5p, hsa-miR-5003-5p, hsa-miR-5004-3p, hsa-miR-503-5p, hsa-miR-505-5p, hsa-miR-5191, hsa-miR-519d-3p,
hsa-miR-543, hsa-miR-550a-3p, hsa-miR-5572, hsa-miR-5581-3p, hsa-miR-5693, hsa-miR-582-5p, hsa-miR-615-3p, hsa-miR-625-3p, hsa-miR-638, hsa-miR-646, hsa-miR-652-3p, hsa-miR-653-5p, hsa-miR-668-3p, hsa-miR-671-5p, hsa-miR-6716-5p, hsa-miR-6745, hsa-miR-6748-5p, hsa-miR-6756-5p, hsa-miR-6757-3p, hsa-miR-6766-5p, hsa-miR-6816-3p, hsa-miR-6822-3p, hsa-miR-6827-5p, hsa-miR-6838-5p, hsa-miR-6839-3p,
hsa-miR-6859-3p, hsa-miR-6865-3p, hsa-miR-6872-3p, hsa-miR-744-5p, hsa-miR-760, hsa-miR-8057, hsa-miR-8080, hsa-miR-877-5p, hsa-miR-92a-3p, hsa-miR-93-5p, hsa-miR-98-5p, hsa-miR-99a-5p
